Organism: Danio rerio
Source: FishEnrichr library Phenotype GeneRIF Predicted zscore
Set type: genes predicted for the term from their co-expression with genes already linked to it

Genes (71):
- elovl4b (ELOVL fatty acid elongase 4b)
- eno2 (enolase 2)
- irx4a (iroquois homeobox 4a)
- gjd2b (gap junction protein delta 2b)
- cep290 (centrosomal protein 290)
- opn1sw2 (opsin 1 (cone pigments), short-wave-sensitive 2)
- camk1gb (calcium/calmodulin dependent protein kinase IGb)
- gnb5b (G protein subunit beta 5b)
- cdc14aa (cell division cycle 14Aa)
- isl1a (ISL LIM homeobox 1a)
- crhb (corticotropin releasing hormone b)
- ndrg4 (NDRG family member 4)
- nr2e3 (nuclear receptor subfamily 2, group E, member 3)
- six6b (SIX homeobox 6b)
- pax6b (paired box 6b)
- slc17a7a (solute carrier family 17 member 7a)
- crb2a (crumbs cell polarity complex component 2a)
- grifin (galectin-related inter-fiber protein)
- rho (rhodopsin)
- crb1 (crumbs cell polarity complex component 1)
- nlk2 (nemo-like kinase, type 2)
- lrp2a (low density lipoprotein receptor-related protein 2a)
- itgb8 (integrin subunit beta 8)
- scinla (scinderin like a)
- cntn1b (contactin 1b)
- opn1lw1 (opsin 1 (cone pigments), long-wave-sensitive, 1)
- nme2a (NME/NM23 nucleoside diphosphate kinase 2a)
- rax (retina and anterior neural fold homeobox)
- fezf2 (FEZ family zinc finger 2)
- gatd3l (glutamine amidotransferase class 1 domain containing 3, like)
- sema6d (semaphorin 6D)
- prnpa (prion protein a (Kanno blood group))
- guca1c (guanylate cyclase activator 1C)
- vsx1 (visual system homeobox 1 homolog, chx10-like)
- nrl (neural retina leucine zipper)
- glra1 (glycine receptor, alpha 1)
- hmx1 (H6 family homeobox 1)
- gja10b (gap junction protein alpha 10 b)
- pmelb (premelanosome protein b)
- opn1lw2 (opsin 1 (cone pigments), long-wave-sensitive, 2)
- dmxl2 (Dmx like 2)
- chrna6 (cholinergic receptor, nicotinic, alpha 6)
- nxph1 (neurexophilin 1)
- mab21l1 (mab-21-like 1)
- bdh2 (3-hydroxybutyrate dehydrogenase 2)
- rhol (rhodopsin, like)
- hif1ab (hypoxia inducible factor 1 subunit alpha b)
- opn4.1 (opsin 4.1)
- six7 (SIX homeobox 7)
- epas1b (endothelial PAS domain protein 1b)
- gnb1a (G protein subunit beta 1a)
- inab (internexin neuronal intermediate filament protein, alpha b)
- calb2b (calbindin 2b)
- camk2n2b (calcium/calmodulin dependent protein kinase II inhibitor 2b)
- vsx2 (visual system homeobox 2)
- six3b (SIX homeobox 3b)
- mlc1 (modulator of VRAC current 1)
- unc119a1 (unc-119 lipid binding chaperone a1)
- vamp2 (vesicle-associated membrane protein 2)
- foxo4 (forkhead box O4)
- clstn1 (calsyntenin 1)
- inaa (internexin neuronal intermediate filament protein, alpha a)
- pax6a (paired box 6a)
- thrb (thyroid hormone receptor beta)
- lhx4 (LIM homeobox 4)
- hs3st3l (heparan sulfate (glucosamine) 3-O-sulfotransferase 3-like)
- guca1ab.1 (guanylate cyclase activator 1Ab.1)
- otx2b (orthodenticle homeobox 2b)
- bhlhe22 (basic helix-loop-helix family, member e22)
- ndrg1b (N-myc downstream regulated 1b)
- rbp3 (retinol binding protein 3)

Gene list: retinal rod cell development
